# regulation of Arp2/3 complex-mediated actin nucleation

Organism: Dictyostelium discoideum
Source: Gene Ontology annotations
Aspect: biological process
Evidence codes: IBA biological aspect of ancestor; IDA direct assay

Any process that modulates the frequency, rate or extent of actin nucleation mediated by the Arp2/3 complex and interacting proteins.

Genes annotated directly (1):
- carmil (leucine-rich repeat-containing protein): involved in, IDA PMID:11425877; IBA

Genes annotated directly: involved in, IBA (11):
- DDB_G0276791 (leucine-rich repeat-containing protein)
- DDB_G0278629 (hypothetical protein)
- DDB_G0282263 (leucine-rich repeat-containing protein)
- DDB_G0285081 (leucine-rich repeat-containing protein)
- DDB_G0286003 (leucine-rich repeat-containing protein)
- DDB_G0286681 (hypothetical protein)
- DDB_G0291263 (hypothetical protein)
- DDB_G0293920 (hypothetical protein)
- DG1112 (RasGTPase-activating protein)
- gacW (RhoGAP domain-containing protein)
- hspc300 (component of SCAR regulatory complex)

Further genes annotated to more specific terms (2):
gmfA, scrA

Identifier: GO:0034315
Parent terms: is a regulation of actin nucleation
Regulates: regulates Arp2/3 complex-mediated actin nucleation
Child terms with annotated genes: negative regulation of Arp2/3 complex-mediated actin nucleation (1); positive regulation of Arp2/3 complex-mediated actin nucleation (1)
